Organism: Candida albicans SC5314
Source: Candida Genome Database phenotype annotations

Genes whose perturbation gives this phenotype (2):
- MNL1 (Mnl1p): null, homozygous diploid, classical genetics, highest sensitivity to one- and two-carbon weak acids (formic and acetic), lesser sensitivity to 4-  PMID:18653474
- WAR1 (War1p): null, homozygous diploid, classical genetics PMID:16544288

Phenotype: resistance to chemicals: decreased (weak organic acids)
Parent terms: is a resistance to chemicals: decreased
